nasal inflammation
Mus musculus, Mouse Genome Informatics, Mammalian Phenotype annotations of single-gene genotypes

local accumulation of fluid, plasma proteins, and leukocytes in the proximal portion of the respiratory passages

Identifier: MP:0001866
Parent terms: is a respiratory system inflammation
Child terms with annotated genes: rhinitis (10)

Genes whose perturbation gives this phenotype (3):
- Nme5 (NME/NM23 family member 5): Nme5<tm1Lex>/Nme5<tm1Lex> PMID:21746835
- Npc1 (NPC intracellular cholesterol transporter 1): Npc1<m1N>/Npc1<m1N> PMID:24391715
- Ulk4 (unc-51-like kinase 4): Ulk4<tm1Lex>/Ulk4<tm1Lex> PMID:21746835

Further genes annotated to more specific terms (10):
Ak7 Cacna2d2 Cebpe Cux1 E2f4 Gpc3 Hydin Stk36 Trp73 Ttll1
